Organism: Drosophila melanogaster
Source: Gene Ontology annotations
Aspect: molecular function
Evidence codes: IBA biological aspect of ancestor; IEA electronic annotation

Genes annotated directly (1):
- CG3631 (uncharacterized protein): enables, IBA

Genes annotated directly: enables, IEA (11):
- CG11594 (uncharacterized protein)
- CG6650 (uncharacterized protein)
- CG8298 (uncharacterized protein)
- Galk (Galactokinase)
- Gk1 (Glycerol kinase 1)
- Gk2 (Glycerol kinase 2)
- Mulk (Multi-substrate lipid kinase)
- Mvk (Mevalonate kinase)
- Nadk2 (NAD kinase 2, mitochondrial)
- Pi3K59F (Phosphatidylinositol 3-kinase 59F)
- tefu (telomere fusion)

Further genes annotated to more specific terms (274):
Tssk, lic, Pka-C3, CaMKII, Pka-C2, grp, Nrk, Papss, CG5790, MAPk-Ak2, Cdk1, Vps15, CG17528, lok, CkIalpha, Rfk, gish, Uck, Snrk, CG31751, Src64B, PyK, Dgkepsilon, CG8173, Pka-C1,
Ror, Dolk, sax, mbt, tkv, Pi4KIIalpha, Wee1, RIOK2, tbrd-1, meng, CG1227, CG32944, hop, Cdk5, Cdk8, dco, CG31140, pll, Taf1, Pask, for, sktl, Hex-C, Tcs5, hpo,
Rok, Gcn2, cdi, tor, Drl-2, Takl2, Ire1, Haspin, Mps1, Mkk4, PIP5K59B, nonC, Drak, PNKP, Adk3, slpr, CG3008, inaC, Takl1, PEK, par-1, CG7551, Nak, Akt, IKKepsilon,
Cdk12, Pi3K92E, CG12069, Asator, fwd, fray, aPKC, hppy, RIOK1, CG7328, KP78b, CG8414, Coq8, Pk34A, put, S6KL, CG3534, ball, Slik, CG10177, CG4839, bsd, Wnk, fab1, AMPKalpha,
rdgA, Nadk1a, trc, CG6800, Cdk2, InR, CaMKI, Sik2, sti, mei-41, CG9886, Lk6, Pi4KIIIalpha, Erk7, CG7094, Sk1, S6kII, Tlk, Lkb1, fs(1)h, Pink1, Ppat-Dpck, Dpck, Tao, gskt,
hep, CG17010, Ddr, l(2)k01209, Abl, CG9962, Pitslre, Alk, Slob, Pvr, CG31145, babo, Dyrk3, Adk1, CG34384, PhKgamma, Aduk, Myt1, Cad96Ca, polo, p38a, Btk, Pstk, htl, Atg1,
Pak, p38c, Strn-Mlck, Cdc2rk, dnk, gwl, Hipk, SRPK, otk, Dgk, Tpt, JIL-1, Pdk1, Cdk4, CG3544, Pi3K68D, Ack-like, Ret, Src42A, fu, CASK, CG12147, Eip63E, fj, Hex-t2,
Prp4k, cbc, Pkn, wit, CG9222, CG12016, PKD, Dyrk2, Bub1, Cdk7, msn, IP3K1, Ask1, eas, niki, Ack, Egfr, mnb, IKKbeta, Srpk79D, Tie, wnd, sqa, ksr, LIMK1,
CG2201, Csk, Cdc7, Pkcdelta, Cdk9, aux, Pkc53E, Pak3, Fak, Lrrk, bsk, Dsor1, bt, CG42366, GckIII, sff, CG31431, Nuak, CG13369, nmo, FER, Eph, CG13474, ninaC, Adk2,
CG7236, CG3277, Gprk2, SAK, p38b, CG2577, Raf, Gprk1, IP3K2, Sk2, aurA, CkIIalpha, CG4629, KP78a, Mos, png, Pkg21D, Hex-A, Shark, Tak1, Pkc98E, Nadk1b, PIP4K, Pdk, Doa,
mTor, Ipk2, CG17698, CG4945, Pfk, Pfrx, Ipk1, btl, sev, BubR1, rl, S6k, Nek2, aurB, Sik3, CG8565, dop, bon, wts, Pdxk, fbl, Mekk1, gek, sgg

GO term: phosphotransferase activity, alcohol group as acceptor
Catalysis of the transfer of a phosphorus-containing group from one compound (donor) to an alcohol group (acceptor).
Identifier: GO:0016773
Parent terms: is a transferase activity, transferring phosphorus-containing groups
Child terms with annotated genes: tRNA 2'-phosphotransferase activity (1); NAD+ kinase activity (3); adenylylsulfate kinase activity (1); choline kinase activity (2); dephospho-CoA kinase activity (2); ATP-dependent diacylglycerol kinase activity (6); dolichol kinase activity (1); ethanolamine kinase activity (2); galactokinase activity (1); glycerol kinase activity (3); hexokinase activity (3); ketohexokinase activity (2); mevalonate kinase activity (1); pantothenate kinase activity (1); protein kinase activity (218); pyruvate kinase activity (1); ribokinase activity (2); D-xylulokinase activity (2); phosphofructokinase activity (2); pyridoxal kinase activity (1); sphingosine kinase activity (2); riboflavin kinase activity (1); glycerate kinase activity (1); D-ribulokinase activity (1); nucleoside kinase activity (7); ADP-specific glucokinase activity (1); L-seryl-tRNA(Sec) kinase activity (1); acylglycerol kinase activity (1); glucosamine kinase activity (2); hydroxylysine kinase activity (1); ribosylnicotinamide kinase activity (1); polynucleotide 5'-hydroxyl-kinase activity (3); inositol tetrakisphosphate kinase activity (1); inositol trisphosphate kinase activity (3); phosphatidylinositol kinase activity (10); nicotinate riboside kinase activity (1); inositol pentakisphosphate kinase activity (1)
